# CUGAGCU

Organism: Mus musculus
Source: miEAA, miRBase Seed family mature

microRNAs (2):
- mmu-miR-6927-3p
- mmu-miR-6945-3p
